Disease: Familial isolated trichomegaly
Species: Homo sapiens
Database: Orphanet rare diseases and associated genes
Description: Familial isolated trichomegaly is a rare genetic hair anomaly characterized by a prolonged anagen phase of the eyelash hairs, leading to extreme eyelash growth that may result in corneal irritation. Increased growth of hair on other parts of the face (eyebrows, cheeks, forehead) and/or the body (chest, arms, legs) may be associated.
Identifier: ORPHA:411788
Parent terms: is a Genetic hair anomaly; is a Hair anomaly

Associated genes (1):
- FGF5 (fibroblast growth factor 5): disease-causing germline mutation(s), PMID:24989505
